Organism: Homo sapiens
Source: ChEA3 tissue library, retina
Content: genes co-expressed with the factor in samples of this tissue

Co-expressed genes (300):
SERPINA10, METTL8, LCN15, SPRYD4, TECRL, ASPA, PABPC1P11, B4GALNT2, RP11-484L7.2, PTPRVP, TSEN2, POU5F2, ACSBG1, ARHGEF38, MCM9, CCDC38, SFXN2, FBXW12, ESR2, RP11-454F8.2, CTD-2206N4.4, RP11-551L14.4, GTSF1, ACBD7, PRDM14,
ZBTB8B, CYP1A2, PCDHB1, ZNF891, EFCAB11, MCPH1, LHFPL5, ENPP7P8, RP11-848G14.5, CSPG4P12, ZC3H12D, RP11-10O17.1, C2orf92, CFAP74, IZUMO1, MGAT4EP, SCRG1, SYCP1, AICDA, DUSP19, DELEC1, TEX35, KLRK1, CTD-2026D20.3, XRCC2,
METTL21EP, ZNF66, ZNF527, RP11-58E21.1, SUCLG2P4, RP11-2I17.1, IKZF3, CCDC162P, MRPS17P1, MYCBPAP, DNASE1L3, KLK2, ABHD18, CTCFL, TMEM236, FFAR2, VPS13B, IRAK1BP1, AC010287.1, POLR2J2, BIN2P1, TRAPPC3L, TMEM213, PGBD2, FER1L5,
STRC, HMGN1P10, DNTTIP2, CDKL1, DLEU1, CATSPERB, TIGD1, RPS6KA5, FABP2, UGGT2, MARVELD3, TRIM73, OAZ3, PLEKHA5, CCL16, GK5, RP11-453N18.1, LIN28A, RASEF, TMEM78, TPH2, MEFV, SPATA17, TTC7B, CATIP,
AP4S1, TMPRSS12, ELAPOR1, LAX1, PLA2G4D, INSL6, CASP16P, RP11-820K3.3, WDR89, ESYT3, KCTD19, AC156455.2, PLIN5, TMEM105, RP11-484L7.1, FAM106A, GDPGP1, GSTT4, POTEI, UGT1A1, AKR7L, NBPF9, OR7A5, KLRG1, IGFL2,
CTRC, ANKS4B, DNAH12, TAF8, RP11-15J10.8, AP003068.18, RP11-15G8.1, ITK, FFAR4, SHISAL2A, CFAP251, NXNL2, TMC2, ASB4, HTR3B, HACD4, KIAA2012, ZBTB8A, RGS13, CARINH, PUS7L, MOGAT3, RP11-762H8.2, AFG1L, FAM221A,
ERVW-1, F2RL3, FPGT-TNNI3K, ARL11, NCMAP, SLC14A2, RP11-333E13.4, UGT2A1, ATP6AP1L, CDK4P1, GPR132, METTL6, TCEANC2, C2orf81, RP11-111M22.2, ADAT2, NEK5, NUCLEOLINP1, LRRC74B, CD226, KLB, RP3-454G6.2, IL12RB1, IL5RA, ANKRD45,
CLLU1, ZNF850, CLEC1A, RP11-308D16.2, ZNF445, LRRD1, TMPRSS13, INTU, EP400P1, QTRT2, EYA3, SCIMP, RP5-994D16.11, IQANK1, METTL2B, CAPS, TMEM116, CD6, FAM153CP, RP11-362F19.2, CFAP69, SPINK9, ANKUB1, ASB3, NEU3,
SCML4, PPP5D1P, SPP2, MX2, HINFP, ZFP42, LECT2, MPV17L, PRAM1, ODF2L, PCDHA4, RP5-1000K24.2, PCDHGA8, SLC35E3, RNF125, SH2D3A, LPO, TAMM41, FCN1, ZNF26, SPMIP5, MTCO3P21, KB-1980E6.2, CTD-3088G3.8, PAX5,
LCLAT1, RP11-64D22.1, CYP4F3, CORIN, AOPEP, CCR4, RP11-823P9.3, CCNYL2, AP002962.1, CD300LD, KIAA1328, BCL2L14, DTWD1, LST1, CPN2, RBM28, RSPH10B, ALG11, RP11-507M3.1, CHST12, ANKRD20A5P, C5AR2, SLC35A3, EXOC3L4, PLG,
RP11-229P13.2, OTOA, SLC22A25, HSPBAP1, GS1-124K5.2, ZNF37A, PDE3B, SLC19A3, PXYLP1, SYT15, PGM5P2, PDCD6IPP2, IGSF6, ZNF442, FAM153B, SRD5A1, ADRA1A, RP11-460G11.2, PATL2, KLF8, CD180, COX18, CEP164P1, ZNF347, ZNF562,
GOLGA2P11, NFX1, EFCAB3, AGBL1, FBXO40, ANKRD20A3P, SLC1A6, RGSL1, RP11-346I3.2, RP11-1023L17.2, CLN5, IL21R, CYLC2, ADH4, CHMP1B2P, RP11-307A17.2, FER, GALR1, AC024560.3, ZNF665, AC005281.1, ADGRD1, ZBP1, CMSS1, IQCF1

Transcription factor: ZBTB25 (zinc finger and BTB domain containing 25)
